Organism: Homo sapiens
Source: UniBind robust binding sites (part 3 of 4)
Method: ChIP-seq peaks with a well-placed motif match, within 1000 bases of a transcription start site; from most of the collection's experiments

Genes with a site, most supported first, continued:
SEZ6L2, ASPHD1, KCTD13, ENSG00000247735, TAOK2, LOC112694756, PPP4C, MAPK3, CORO1A, ENSG00000261416, CD2BP2, ENSG00000260219, ENSG00000280137, SEPTIN1, ZNF48, ITGAL, AC116348.3, ZNF764, ZNF688, AC002310.2, ZNF785, AC093249.2, ZNF689, ENSG00000289491, FBRS,
SRCAP, SRCAP-AS1, RNF40, CFAP119, CTF1, AC135048.2, FBXL19, FBXL19-AS1, ORAI3, ENSG00000261487, SETD1A, AC135048.3, STX4, ZNF668, PRSS53, VKORC1, ENSG00000255439, AC009088.1, PYCARD, PYCARD-AS1, ITGAX, ARMC5, AC026471.1, AC074050.2, CLUHP3,
KRABD5, SHCBP1, MYLK3, HDIP1, GPT2, NETO2, ENSG00000260281, LONP2, Metazoa_SRP, AC026470.2, N4BP1, ENSG00000289119, ZNF423, CNEP1R1, TENT4B, LOC124900375, ENSG00000260031, ADCY7, CHD9, AKTIP, RPGRIP1L, FTO, LINC02140, LOC105371272, ENSG00000245694,
OGFOD1, NUDT21, HERPUD1, AC012181.2, ENSG00000279803, RSPRY1, PSME3IP1, PLLP, POLR2C, ADGRG5, ENSG00000260828, LOC388282, USB1, ZNF319, CFAP20, ENSG00000260927, CFAP263, GINS3, AC009118.2, NDRG4, SETD6, ENSG00000289004, ENSG00000260865, GOT2, ENSG00000245768,
TK2, CKLF, CKLF-CMTM1, DYNC1LI2, DYNC1LI2-DT, PDP2, CBFB, B3GNT9, FBXL8, ENSG00000265690, NOL3, LRRC36, KCTD19, ATP6V0D1, ATP6V0D1-DT, AC027682.4, ACD, PARD6A, GFOD2, THAP11, EDC4, PSMB10, LCAT, SLC12A4, NFATC3,
AC020978.5, AC020978.4, PLA2G15, SLC7A6, RNU6-1262P, ZFP90, UTP4, CHTF8, DERPC, VPS4A, PDF, NIP7, COG8, CYB5B, NFAT5, MIR1538, ENSG00000291265, EXOSC6, ENSG00000260537, AC012184.4, COG4, SF3B3, MTSS2, ENSG00000260156, ENSG00000279123,
HYDIN, CMTR2, LOC102723786, ZNF23, ENSG00000247324, ZNF19, TAT-AS1, PHLPP2, AP1G1, ZNF821, IST1, DHX38, TXNL4B, PMFBP1, ENSG00000261227, PSMD7, PSMD7-DT, GLG1, RFWD3, TMPOP2, WDR59, ZNRF1, AC099508.1, ENSG00000240338, LOC100506281,
BCAR1, ENSG00000291051, AC025287.3, KARS1, ENSG00000166848, CMC2, CENPN, ENSG00000286221, GAN, ENSG00000289067, CMIP, ENSG00000279294, AC099524.1, ENSG00000289733, ENSG00000197943, SDR42E1, HSBP1, CDH13-AS2, ENSG00000288849, MBTPS1, ENSG00000260018, ENSG00000261471, USP10, ZDHHC7, LINC02139,
AC026469.1, AC092275.1, MIR5093, GSE1-AS1, RNU1-103P, COX4I1, EMC8, IRF8, ENSG00000268804, MTHFSD, FLJ30679, LINC02181, FBXO31, ENSG00000260498, MIR6775, SLC7A5-AS1, ZC3H18, ENSG00000289151, CYBA, MVD, SNAI3-AS1, CDT1, LOC101927793, ACSF3, AC135782.3,
LINC00304, AC092120.1, ENSG00000287351, RNU6-430P, CDK10, LINC02166, SPATA2L, FANCA, TCF25, MC1R, DEF8, DRC4, RPH3AL, ENSG00000262294, AC015853.1, VPS53, GEMIN4, DBIL5P, AC087392.5, ABR, YWHAE, CRK, SCARF1, MIR22, RTN4RL1,
DPH1, OVCA2, AC090617.10, MIR212, MIR132, HIC1, ENSG00000279040, ENSG00000262402, SMG6, SRR, MNT, CLUH, AC005696.1, TRPV3, ENSG00000262903, EMC6, TAX1BP3, NCBP3, UBE2G1, MYBBP1A, PELP1, RPS12P29, PELP1-DT, RNF167, SLC25A11,
PFN1, ENO3, CAMTA2, AC004771.3, ZNF594, ZNF594-DT, SCIMP, AC087500.2, NUP88, RPAIN, WSCD1, PIMREG, ENSG00000244283, XAF1, RNASEK-C17orf49, BACC1, ASGR1, ENSG00000279812, ACADVL, DVL2, ELP5, CTDNEP1, GPS2, NEURL4, ENSG00000224647,
KCTD11, PLSCR3, NLGN2, TMEM256, ENSG00000262481, TMEM102, FGF11, CHRNB1, ZBTB4, ENSG00000181222, FXR2, KCNAB3, ENSG00000262730, CNTROB, ENSG00000262492, ALOXE3, ENSG00000288993, MIR6883, PER1, VAMP2, ENSG00000263620, BORCS6, AURKB, SLC25A35, RPL26,
ENSG00000263809, ENSG00000288750, NDEL1, MYH10, MFSD6L, PIK3R6, PIK3R5, PIK3R5-DT, CFAP52, STX8, USP43, AC118755.2, DHRS7C, GAS7, ZNF18, ENSG00000289910, HS3ST3B1, ENSG00000251537, AC005324.5, NCOR1, TRPV2, AC093484.2, SNHG29, ENSG00000277108, ZNF287,
ENSG00000290698, LINC03227, LINC02090, AC104024.3, MPRIP, AC104024.4, PLD6, FLCN, ENSG00000264187, RAI1, MIR33B, MIR6777, DRG2, MIEF2, PRPSAP2, ENSG00000289213, SACK1G, ENSG00000262074, EPN2-AS1, ALDH3A1, SPECC1, SPECC1-DT, HNRNPA1P19, LINC01563, AC068418.1,
WSB1, KSR1, LGALS9, TNFAIP1, IFT20, POLDIP2, VMA12, ENSG00000258924, PIGS, AC010761.6, NEK8, TRAF4, AC010761.4, AC010761.5, FAM222B, ERAL1, DHRS13, LOC101927018, ENSG00000263709, TAOK1, AC068025.1, MIR4523, SSH2, AC023389.1, EFCAB5,
NSRP1, AC104984.2, hsa-mir-423, MIR423, MIR3184, SLC6A4, CPD, AC127024.2, TEFM, RNF135, AC138207.4, ENSG00000264148, ENSG00000266865, LOC107984974, EVI2B, EVI2A, MIR4724, COPRS, C17orf75, ZNF207, MIR632, CDK5R1, ENSG00000266718, AC079336.1, AC079336.4,
ENSG00000279781, LOC105371734, CCL2, CCT6B, ZNF830, LIG3, AC004223.2, RAD51D, SLFN5, AC022916.1, ENSG00000289211, AC022706.1, SLFN13, SLFN12L, RDM1, ZNHIT3, GGNBP2, DHRS11, MRM1, AATF, ACACA, DUSP14, HNF1B, GPR179, SOCS7,
ARHGAP23, AC006449.1, AC006449.2, CISD3, LOC100287808, PCGF2, PSMB3, CWC25, MIR4727, ENSG00000244086, ENSG00000265428, PLXDC1, CACNB1, RPL19, CDK12, PPP1R1B, GSDMB, THRA, MSL1, RARA, ENSG00000287644, ENSG00000278918, LOC105371773, CCR7, ENSG00000279775,
SMARCE1, ENSG00000278954, KLHL11, CNP, KCNH4, ATP6V0A1, NAGLU, ENSG00000266929, MLX, PSMC3IP, AC067852.5, PLEKHH3, AARSD1, RPL27, VAT1, ENSG00000279602, LINC00910, ARL4D, DHX8, ETV4, MEOX1, DUSP3, TMEM101, G6PC3, HDAC5,
ENSG00000267750, CCDC43, ENSG00000279879, KIF18B, ENSG00000267334, AC015936.2, FMNL1, ENSG00000267121, MAP3K14, ENSG00000267446, LINC02210, LINC02210-CRHR1, KANSL1, KANSL1-AS1, ENSG00000261575, ENSG00000291018, ARL17B, WNT3, CDC27, ITGB3, ENSG00000259753, EFCAB13, TBX21, OSBPL7, AC018521.3,
PNPO, ENSG00000234494, ENSG00000289599, CBX1, HOXB2, HOXB-AS1, ENSG00000239552, HOXB9, ENSG00000244649, LINC03057, ATP5MC1, PHOSPHO1, AC006487.2, SPOP, SLC35B1, AC015795.1, ITGA3, PICART1, ENSG00000250282, PPP1R9B, MRPL27, EME1, ACSF2, RSAD1, ANKRD40,
TOB1, TOB1-AS1, AC005920.1, AC005920.3, SPAG9, NME1-NME2, NME1, COX11, STXBP4, MMD, PCTP, COIL, MSI2, AC015813.4, VEZF1, ENSG00000280233, AC015813.1, SRSF1, ENSG00000266086, MKS1, LPO, LOC105371841, TSPOAP1-AS1, MIR4736, SUPT4H1,
RNF43, ENSG00000285897, YPEL2, VMP1, PTRH2, TUBD1, RPS6KB1, WFDC21P, LOC100996660, AC025048.7, USP32, MRC2, LOC107985020, TANC2, AC005972.3, LIMD2, ENSG00000279369, STRADA, PSMC5, FTSJ3, SMARCD2, TCAM1P, CD79B, AC127029.2, ICAM2,
POLG2, DDX5, CEP95, SMURF2, AMZ2P1, GNA13, RGS9, AXIN2, RN7SL735P, LOC101928045, KPNA2, AMZ2, AC005332.1, SLC16A6, ARSG, PRO1804, ENSG00000228639, LINC01152, SOX9, SOX9-AS1, SSTR2, ENSG00000264860, COG1, AC097641.2, CPSF4L,
RPL38, TTYH2, MGC16275, CD300A, CD300LB, LOC107985074, CD300C, NAT9, SLC38A12, HID1, KCTD2, ENSG00000270993, NT5C, ENSG00000279035, MIF4GD, MIF4GD-DT, AC011933.4, MIR3678, TMEM94, SMIM5, ERLN, RECQL5, SAP30BP, TRIM47, MRPL38,
FBF1, ZACN, FOXJ1, RNF157-AS1, PRPSAP1, JMJD6, METTL23, ENSG00000267168, MGAT5B, SEC14L1, SEPTIN9-DT, SEPTIN9, AC111182.2, LOC112268198, AC111170.1, TNRC6C, TMC6, TMC8, IL40, ENSG00000279886, ENSG00000267676, PGS1, SCAT1, CYTH1, USP36,
C1QTNF1, CBX4, AC100791.1, LOC124904072, CCDC40, TBC1D16, SLC26A11, SGSH, MIR4730, ENSG00000280351, BAIAP2, BAIAP2-DT, CEP131, ENSG00000260005, NPLOC4, CCDC137, OXLD1, AC139530.1, ENSG00000262660, MRPL12, P4HB, AC145207.2, PCYT2, SIRT7, MAFG,
MAFG-AS1, MILIP, AC145207.1, DCXR, DCXR-DT, RFNG, FASN, CCDC57, AC132872.3, ENSG00000280407, CSNK1D, LINC01970, AC132938.1, WDR45B, ENSG00000279613, RAB40B, ENSG00000289945, TBCD, QTGAL, ENSG00000262898, ENSG00000279143, CLUL1, AP001178.3, ADCYAP1, MYL12A,
MYL12B, MYL12-AS1, LINC01895, ENSG00000177337, LINC00667, ENSG00000264575, AP001496.2, MTCL1, AP000864.1, ANKRD12, NDUFV2-AS1, RALBP1, ENSG00000263627, VAPA, NAPG, PIEZO2, CHMP1B, MPPE1, AP001269.4, ANKRD62, LOC100533852, AFG3L2, PTPN2, SEH1L, CEP192,
ENSG00000266969, AP005131.2, LDLRAD4, RNMT, MIMS1, MC5R, ZNF519, ABHD3, SLC35D4, RIOK3, TTC39C, TTC39C-AS1, SS18, TAF4B, KCTD1, RNF138, ENSG00000265008, NOL4, AC104985.1, MAPRE2, INO80C, ENSG00000267140, ENSG00000289891, GALNT1, ENSG00000280365,
ARK2N, HDHD2, ZBTB7C, CTIF, ENSG00000267764, C18orf32, AC100778.3, MIR1539, SNORD58A, RPL17-C18orf32, RPL17, SNORD58B, ACAA2, SCARNA17, ENSG00000252139, ENSG00000267322, MBD1, CXXC1, SMAD4, ENSG00000289868, MEX3C, POLI, ENSG00000277324, C18orf54, STARD6,
TCF4, WDR7, TXNL1, LINC-ROR, ATP8B1-AS1, RNU6-742P, NEDD4L, AC105105.1, MALT1, MALT1-AS1, LMAN1, PMAIP1, AC022726.1, BCL2, SERPINB8, LOC105372165, LOC100418959, CD226, CNDP2, ZNF407, ZNF407-AS1, PTGR3, TSHZ1, ENSG00000264116, ZNF516,
ZNF516-DT, ENSG00000266844, MBP, LOC124904332, KCNG2, SLC66A2, AC114341.2, TXNL4A, RBFA, AC090360.1, PARD6G-AS1, AC016588.1, POLRMT, AC004449.1, FSTL3, MIR3187, R3HDM4, KISS1R, ARID3A, AC005379.1, TMEM259, ARHGAP45, POLR2E, GPX4, SBNO2,
STK11, ENSG00000288704, CIRBP-AS1, NDUFS7, ENSG00000248015, C19orf25, TCF3, KLF16, ABHD17A, ADAT3, SCAMP4, MKNK2, DOT1L-AS1, LINGO3, TIMM13, LMNB2, GADD45B, RNU6-993P, AC092068.3, AC006538.3, ZNF57, TLE5, GNA11, GNA15-DT, S1PR4,
ENSG00000289471, NFIC, DOHH, FZR1, ENSG00000266959, ENSG00000279590, HMG20B, PIP5K1C, DAPK3, EEF2, PIAS4, AC016586.1, ZBTB7A, YJU2, ENSG00000280247, MPND, AC011498.2, ENSG00000280239, UBXN6, AC011498.1, HDGFL2, SEMA6B, ENSG00000267408, TIPE1, MYDGF,
ENSG00000290068, SAFB2, SAFB, CATSPERD, LONP1, DUS3L, ENSG00000289543, NDUFA11, ENSG00000267314, ENSG00000267740, RFX2, ENSG00000284490, ALKBH7, DENND1C, TNFSF9, ENSG00000268742, CD70, TNFSF14, SH2D3A, VAV1, ZNF557, MBD3L3, ARHGEF18, ENSG00000267852, MCOLN1,
PNPLA6, ENSG00000268614, TRAPPC5, FCER2, EVI5L, MAP2K7, AC010336.1, SNAPC2, CTXN1, ENSG00000269139, ELAVL1, ENSG00000289255, CERS4, AC022146.2, ZNF414, ADAMTS10, ENSG00000266950, COL5A3, SHFL, AC020931.1, ANGPTL6, PPAN, PPAN-P2RY11, EIF3G, MRPL4,
AC011511.3, ICAM1, ENSG00000266978, ENSG00000167807, FDX2, RAVER1, AC114271.1, KEAP1, RNU7-140P, KRI1, CDKN2D, SLC44A2, ILF3, ILF3-DT, QTRT1, SMARCA4, RN7SL192P, LDLR, ENSG00000267174, CCDC159, RAB3D, TMEM205, PLPPR2, ELOF1, ENSG00000289985,
ZNF441, ZNF491, AC008543.5, ZNF440, ZNF439, ZNF69, ZNF700, ENSG00000267179, ZNF763, ZNF433-AS1, ENSG00000286098, ZNF433, ENSG00000257355, ZNF878, ZNF844, ENSG00000214189, ENSG00000290812, ZNF20, ENSG00000213297, ZNF625, ZNF136, LOC100289333, ZNF563, ZNF442, ZNF709,
ENSG00000269755, ZNF791, ZNF490, AC010422.7, DHPS, ENSG00000285589, TRIR, AC018761.3, JUNB, DNASE2, AC020934.2, GCDH, FARSA, CALR, GADD45GIP1, STX10, ENSG00000267598, MRI1, ENSG00000267582, MIR27A, MIR23A, ENSG00000267519, BRME1, CC2D1A, PODNL1,
RFX1, AC022098.4, PALM3, MISP3, MIR1199, LOC124904642, ENSG00000266913, ADGRE5, AC008569.1, DDX39A, PKN1, PTGER1, CLEC17A, RN7SL337P, CASP14, HACL2, EPHX3, AKAP8L, WIZ, CYP4F8, ENSG00000267517, RAB8A, HSH2D, KLF2, C19orf44,
CALR3, CHERP, AC008764.6, SLC35E1, LOC105372295, AC008764.7, ENSG00000279748, MED26, ENSG00000141979, TMEM38A, F2RL3, USE1, NR2F6, BABAM1, ENSG00000269307, ANO8, CCDC194, MVB12A, AC010319.3, SLC27A1, FCHO1, JAK3, KCNN1, ARRDC2, MAST3,
PIK3R2, ENSG00000268173, IFI30, MPV17L2, IQCN, JUND, MIR3188, LSM4, PGPEP1, GDF15, MIR3189, SSBP4, ELL, KXD1, REX1BD, KLHL26, COPE, DDX49, RFXANK, BORCS8, TSSK6, NDUFA13, ENSG00000258674, ENSG00000259242, GMIP,
ZNF253, ZNF93, ZNF682, ZNF90, ZNF486, ENSG00000267383, ZNF826P, ZNF737, ZNF626, ENSG00000269110, ZNF66, ZNF85, ENSG00000289297, ZNF708, ZNF738, ZNF493, ZNF429, ZNF100, ZNF43, ENSG00000269107, ENSG00000283201, AC092329.4, ZNF91, ZNF681, ZNF254,
AC092279.1, LINC00662, LINC02987, ENSG00000288072, ANKRD27, RGS9BP, GPATCH1, CEBPA, CEBPA-DT, CEBPG, LSM14A, PDCD2L, UBA2, LOC124904695, ZNF30, ENSG00000270876, ENSG00000269303, LGI4, LSR, ENSG00000288942, U62631.1, FFAR1, LINC01531, DMKN, ATP4A,
LINC01766, ETV2, COX6B1, ZBTB32, KMT2B, U2AF1L4, ENSG00000267120, ARHGAP33, ENSG00000267786, SYNE4, ALKBH6, ENSG00000248101, LOC101927572, WDR62, THAP8, TBCB, CAPNS1, ZNF146, ZNF565, LINC00665, ZFP82, ZNF529, ZNF529-AS1, ZNF382, ZNF790,
ZNF829, ZNF568, ZNF420, AC010632.1, ZNF585B, ZNF383, LINC01535, ZNF527, ZNF570, ZNF569, ZNF571-AS1, ZFP30, ZNF573, ENSG00000267422, SIPA1L3, WDR87, DPF1, C19orf33, CATSPERG, MAP4K1, EIF3K, ACTN4, ENSG00000267375, ECH1, HNRNPL,
AC011455.6, FBXO27, PAK4, ENSG00000290031, SAMD4B, AC011445.2, ENSG00000288919, MIR4530, TIMM50, DLL3, LGALS17A, CLC, LEUTX, DYRK1B, FBL, PSMC4, ZNF546, ZNF780B, ZNF780A, AC005614.1, ENSG00000269749, MAP3K10, CCNP, AKT2, PRX,
SERTAD1, AC010271.2, SERTAD3, SERTAD3-AS1, BLVRB, SPTBN4, SHKBP1, NUMBL, HNRNPUL1, TGFB1, EXOSC5, BCKDHA, DMAC2, CEACAM21, AC243960.1, RPS19, CD79A, ARHGEF1, RABAC1, POU2F2, ENSG00000254887, ENSG00000288671, GSK3A, ENSG00000279539, ETHE1,
ZNF575, SMG9, KCNN4, ZNF223, ZNF284, ZNF234, ENSG00000289428, ZNF233, ZNF180, MIR4531, BCL3, AC092306.1, ENSG00000224916, APOC4, RELB, CLASRP, GEMIN7, AC005757.1, TRAPPC6A, BLOC1S3, KLC3, PPP1R13L, FOSB, RTN2, VASP,
EML2-AS1, EML2, GIPR, QPCTL, SNRPD2, FBXO46, SIX5, ENSG00000267395, DMPK, IRF2BP1, HIF3A, CCDC8, GNG8, ENSG00000279161, DACT3, DACT3-AS1, NPAS1, BBC3, INAFM1, MEIS3, KPTN, ENSG00000268061, ENSG00000279861, NAPA, LIG1,
ZSWIM9, AC011466.1, CARD8, CARD8-AS1, EMP3, SYNGR4, TMEM143, GRIN2D, CYTH2, LOC105372430, LMTK3, SEC1P, HSD17B14, AC026803.1, AC026803.2, SNRNP70, CD37, DKKL1, ALDH16A1, FLT3LG, ENSG00000273189, SNORD33, SNORD32A, SNORD34, MIR150,
PRRG2, NOSIP, BCL2L12, IRF3, FUZ, MED25, PTOV1, PTOV1-AS1, MIR4749, AC018766.1, ENSG00000269352, PNKP, TBC1D17, AKT1S1, MIR4750, VRK3, ZNF473, ZNF473CR, ZNF473-AS1, MYH14, KCNC3, NAPSB, SPIB, GARIN5A, EMC10,
ENSG00000289950, ACP4, AC010325.2, KLKP1, KLK14, CTU1, LOC100133225, ETFB, AC008750.5, NKG7, LIM2, ENSG00000269181, ZNF175, ENSG00000289967, HAS1, ZNF613, ZNF350, ZNF615, ZNF614, ZNF616, PPP2R1A, ZNF766, ZNF880, ZNF83, LOC122539214,
ZNF611, ZNF320, ZNF321P, ZNF845, ZNF761, TPM3P9, ZNF813, ZNF331, ENSG00000232220, CNOT3, TMC4, MBOAT7, TSEN34, RPS9, AC245052.1, ENSG00000213016, ENSG00000235181, LILRB1, RDH13, ENSG00000267507, MIR6802, PPP6R1, KMT5C, GARIN5B, IL11,
ZNF628, ENSG00000269859, ZNF579, ZNF580, ZNF581, CCDC106, U2AF2, AC008735.1, EPN1, AC008735.2, ZNF444, AC006116.5, ZSCAN5A, ZSCAN5A-AS1, ENSG00000267145, ZNF583, ZNF460, ZNF460-AS1, ZNF304, AC005261.2, ZNF547, TRAPPC2B, ENSG00000268133, ZNF548, ENSG00000269533,
ZNF17, ZNF419, ENSG00000268107, ZNF551, ENSG00000269026, ZNF671, ENSG00000268750, ZNF587B, ZNF814, ZNF417, ENSG00000269476, ZSCAN18, ZSCAN22, LOC105372480, ENSG00000252211, ZNF132, ENSG00000269473, ZNF324B, ZNF324, ZNF446, AC012313.7, SLC27A5, ZBTB45, TRIM28, RN7SL525P,
MIR6807, CHMP2A, SH3YL1, ACP1, ENSG00000233684, TMEM18, TMEM18-DT, AC114808.1, ADI1, LOC124907725, RNASEH1, RNASEH1-DT, ENSG00000286905, RPS7, LOC124907726, ENSG00000289136, LOC100506274, ENSG00000235665, ENSG00000236790, AC092617.1, ENSG00000236008, KIDINS220, IAH1, YWHAQ, TAF1B,
HPCAL1, ODC1, ENSG00000257135, NOL10, RN7SL832P, SLC66A3, AC099344.2, LPIN1, TRIB2, AC009486.2, NBAS, AC130814.1, PUM2, AC023137.1, HS1BP3-IT1, HS1BP3, LDAH, ENSG00000235497, ATAD2B, FKBP1B, TP53I3, PFN4, FAM228B, ENSG00000232963, NCOA1,
LINC01381, ENSG00000289567, DTNB, ASXL2, KIF3C, MAPRE3, TMEM214, AGBL5, OST4, CGREF1, ABHD1, GTF3C2, GTF3C2-AS2, SNX17, ZNF513, PPM1G, NRBP1, IFT172, CCDC121, GPN1, BABAM2, RBKS, PPP1CB, LOC100505774, TRMT61B,
CLIP4, LCLAT1, CAPN14, YIPF4, BIRC6, TTC27, RASGRP3, ENSG00000119812, HEATR5B, GPATCH11, NDUFAF7, CEBPZ, PRKD3, PRKD3-DT, ENSG00000290100, CDC42EP3, RNU6-951P, ATL2, MAP4K3, MAP4K3-DT, THUMPD2, LINC02898, EML4, EML4-AS1, AC010883.3,
ZFP36L2, LINC01126, THADA, SLC3A1, PREPL, CAMKMT, SIX2, RN7SL414P, PRKCE, EPAS1, SOCS5, ENSG00000222005, ENSG00000239332, CALM2, ENSG00000273269, MSH6, PPP1R21, ENSG00000272663, CHAC2, AC008280.3, ACYP2, ENSG00000289065, SPTBN1, ENSG00000289627, RTN4,
RPS27A, CLHC1, CFAP36, ENSG00000228590, BCL11A, REL, REL-DT, SANBR, AHSA2P, USP34, USP34-DT, LOC100422418, LOC107985767, ENSG00000289855, LOC124906013, ENSG00000242735, MIR5192, VPS54, LINC00309, AFTPH, ENSG00000260101, LINC02579, RAB1A, LOC105369167, VTRNA2-2P,
ENSG00000226819, PPP3R1, PPP3R1-AS1, PLEK, ENSG00000203395, APLF, FBXO48, GFPT1, ENSG00000229948, AAK1, SMANTIS, GMCL1, PCBP1-AS1, C2orf42, SNRPG, TIMCC, AC022201.2, AC007881.2, NAGK, AC007881.3, MCEE, MPHOSPH10, ZNF638, DYSF, SMYD5,
ALMS1, ENSG00000285068, MTHFD2, AC073263.2, MOGS, AC005041.5, MRPL53, LBX2, LBX2-AS1, LOXL3, SEMA4F, HK2, HK2-DT, TACR1, GCFC2, AC005034.6, AC110614.1, SUCLG1, ENSG00000289076, KCMF1, ENSG00000290085, TGOLN2, ENSG00000290110, USP39, ST3GAL5,
ENSG00000232504, POLR1A, PTCD3, MRPL35, CHMP3, RNF103, MAL, ENSG00000233850, MRPS5, ASTL, AC012307.1, TMEM127, CIAO1, SNRNP200, ITPRIPL1, NCAPH, LOC105373496, ARID5A, KANSL3, LMAN2L, CNNM3, ENSG00000289135, ANKRD39, COX5B, RNU7-96P,
TMEM131, UNC50, COA5, TSGA10, AC079447.1, C2orf15, TXNDC9, EIF5B, AFF3, PDCL3, RPL31, AC016738.1, TGFBRAP1, TSLIG2, ENSG00000272994, AC108058.1, FHL2, ST6GAL2, GCC2-AS1, SEPTIN10, SOWAHC, ACOXL-AS1, TMEM87B, AC093675.1, AC093675.2,
ZC3H8, CHCHD5, SLC20A1, ENSG00000237753, PSD4, ENSG00000234174, PAX8-AS1, MIR1302-3, ENSG00000287165, WASH2P, LINC01191, AC110769.1, INSIG2, ENSG00000226856, CFAP221, EPB41L5, RALB, GLI2, RNU4ATAC, ENSG00000265451, CLASP1, NIFK-AS1, NIFK, GYPC, MAP3K2,
MAP3K2-DT, AC068282.2, PROC, IWS1, SFT2D3, POLR2D, SAP130, PTPN18, PLEKHB2, MGAT5, DARS1, DARS1-AS1, CXCR4, RN7SKP141, RRN3P4, ARHGAP15, ACVR2A, ORC4, MBD5, EPC2, LYPD6B, MMADHC, MMADHC-DT, LOC105373682, STAM2,
AC079790.2, RPRM, NR4A2, GPD2, UPP2, ACVR1, LY75, LY75-CD302, LINC02478, IFIH1, GCA, B3GALT1, AC073050.1, MIR4774, LRP2, FASTKD1, PPIG, PHOSPHO2, CFAP210, ENSG00000213160, ENSG00000214369, ERICH2, ENSG00000234350, AC007405.4, TLK1,
DCAF17, METTL8, METAP1D, SP9, CIRSR, SCRN3, ATF2, MIR933, AC096649.1, LNPK, HOXD8, AC074286.1, RBM45, ENSG00000237298, UBE2E3, ENSG00000236153, MIR4437, ENSG00000289389, ITGA4, NCKAP1, ZNF804A, LOC105373780, ZC3H15, ENSG00000227227, MIR1245A,
MIR1245B, COL5A2, WDR75, ENSG00000288866, PMS1, ORMDL1, AKAP19, NAB1, AC006460.2, GLS, AC005540.1, STAT1, STAT4, NABP1, ENSG00000288900, SLC39A10, DNAH7, STK17B, HECW2-AS1, ANKRD44, COQ10B, HSPE1, HSPE1-MOB4, MARS2, BOLL,
PLCL1, TYW5, MAIP1, KCTD18, SGO2, ENSG00000284084, ENSG00000290905, BZW1, BZW1-AS1, CLK1, ORC2, ENSG00000183308, NDUFB3, HYCC2, CFLAR-AS1, CASP8, ENSG00000241790, NOP58, ENSG00000289490, NBEAL1, CYP20A1, ENSG00000289294, ABI2, AC080075.1, RAPH1,
NRP2, INO80D, ENSG00000227946, KLF7, MIR7845, SAILR, PIKFYVE, RPE, LINC01878, IKZF2, AC079610.1, BARD1, SNHG31, FN1, ENSG00000230695, SMARCAL1, ENSG00000235042, RPL37A, RPL37A-DT, LINC01280, ENSG00000233143, TNS1, RUFY4, ARPC2, CTDSP1,
AC021016.3, USP37, CNOT9, RNF25, STK36, TTLL4, MIR3131, RETREG2, ZFAND2B, ABCB6, TUBA4A, TUBA4B, DNPEP, DNPEP-AS1, GMPPA, AC053503.5, LOC105373888, ENSG00000231802, CT75, RNF228, FARSB, ACSL3, AP1S3, WDFY1, ENSG00000286239,
CUL3, DOCK10, MIR4439, AC062015.1, RHBDD1, ENSG00000290086, SP140L, SP100, ENSG00000289157, ITM2C, GPR55, AC012507.3, ENSG00000235013, AC017104.3, NUCLEOLIN, LINC00471, NMUR1, ENSG00000289018, DIS3L2, CHRNG, EFHD1, GIGYF2, INPP5D, ATG16L1, USP40,
COPS8, COPS8-DT, PRLH, RAMP1, SCLY, HES6, HDAC4-AS1, LOC124908011, AC124862.1, DUSP28, GPR35, MAB21L4, DTYMK, ING5, AC114730.2, ENSG00000235151, PDCD1, AL034548.1, NRSN2, TRIB3, RBCK1, TBC1D20, SRXN1, RAD21L1, SDCBP2,
SDCBP2-AS1, NSFL1C, ENSG00000234282, SIRPA, STK35, ZNF343, ENSG00000256566, PTPRA, MRPS26, ITPA, ENSG00000289494, SPEF1, ENSG00000274949, PANK2, ENSG00000229539, MIR103A2, MIR103B2, RNF24, RPL21P2, LINC01433, RASSF2, AL121890.5, TMEM230, CDS2, LINC00654,
GPCPD1, SHLD1, TRMT6, MCM8, ENSG00000286235, CRLS1, MCM8-AS1, TMX4, ENSG00000229766, ANKEF1, MKKS, SLX4IP, JAG1, AL158042.1, SEL1L2, LOC613266, SNRPB2, AL034428.1, AL121892.1, ZNF133, SEC23B, SMIM26, ENSG00000284776, LINC00652, LCDR,
AL136090.1, RIN2, AL121761.1, RN7SL690P, INSM1, KIZ, XRN2, AL117332.1, ENSG00000278041, ENSG00000279164, LINC01431, GZF1, CST12P, ENSG00000236168, APMAP, AL035661.2, VSX1, ABHD12, ZNF337, ENSG00000226465, MCTS2, HM13-AS1, BCL2L1-AS1, TTLL9, DUSP15,
KIF3B, ENSG00000287850, ASXL1, NOL4L-AS1, DNMT3B, CBFA2T2, NECAB3, AL121906.1, E2F1, ZNF341, LOC124904890, CHMP4B, ZNF341-AS1, RALY, RALY-AS1, XPOTP1, DYNLRB1, TP53INP2, GGT7, ACSS2, MYH7B, GSS, TRPC4AP, GDF5, CEP250,
MIR1289-1, ENSG00000224497, SPAG4, CPNE1, RBM12, ROMO1, NFS1, LOC124904972, AL035420.1, AL035420.3, EPB41L1, AAR2, TGIF2, DLGAP4-AS1, TGIF2-RAB5IF, SAMHD1, GHRH, MANBAL, TTI1, RPRD1B, TGM2, SNORA60, SNORA71E, RALGAPB, RN7SL116P,
DHX35, ENSG00000261431, AL023803.3, TOP1, ZHX3, LPIN3, SRSF6, ENSG00000288000, L3MBTL1, SGK2, MYBL2, TOX2, HNF4A, SERINC3, ADA, LINC01260, PABPC1L, SYS1, SYS1-DBNDD2, AL162458.1, ZNF335, SLC35H1, LOC124904917, TP53RK, ENSG00000271784,
ZMYND8, ENSG00000289848, ENSG00000224565, NCOA3, ARFGEF2, ZNFX1, ZFAS1, SNORD12C, ENSG00000274760, ENSG00000277830, SLC9A8, SPATA2, RNF114, SNAI1, ENSG00000231265, PEDS1-UBE2V1, PEDS1, AL161937.1, LINC01275, CEBPB, LINC01270, PARD6B, BCAS4, ENSG00000228663, DPM1,
MOCS3, ZFP64, TSHZ2, ENSG00000231703, ENSG00000236352, BCAS1, MC3R, CASS4, RBM38, ENSG00000218018, ZBP1, LINC01711, STX16, STX16-NPEPL1, ENSG00000225806, CTSZ, MIR3195, ENSG00000273812, ENSG00000289634, AL357033.3, DIDO1, GID8, SLC17A9, LINC01056, NKAIN4,
ARFGAP1, ENSG00000222439, PPDPF, PTK6, GMEB2, MHENCR, RTEL1-TNFRSF6B, RTEL1, AL121845.4, ENSG00000273047, SLC2A4RG, ENSG00000268858, DNAJC5, ZNF512B, PRPF6, SAMD10, C20orf204, TCEA2, LOC105377134, HSPA13, SAMSN1, NRIP1, AJ009632.2, AP001172.2, AP000477.2,
MIR155HG, MIR155, LINC00515, MRPL39, ATP5PF, GABPA, USP16, AF129075.2, ENSG00000156273, GRIK1-AS3, KRTAP21-3, MIS18A, URB1, ENSG00000256073, TCP10L, CFAP298, CFAP298-TCP10L, PAXBP1, EPCIP-AS1, LINC01690, IFNAR2, IFNAR2-IL10RB, ENSG00000223799, IL10RB, IFNAR1,
ENSG00000289238, TMEM50B, GART, SON, DONSON, ENSG00000237945, KCNE1, ENSG00000159216, MORC3, AP000692.2, CHAF1B, CLDN14-AS1, ENSG00000289221, CLDN14, AP000696.2, HLCS, HLCS-AS1, DSCR9, VPS26C, AP001412.1, ETS2, PSMG1, AF129408.1, HMGN1, GET1,
LCA5L, SH3BGR, MIR6508, MX2, MX1, ENSG00000227702, RIPK4, ENSG00000289513, C2CD2, UMODL1, ABCG1, RNA5SP492, RNU6-1149P, RSPH1, RSPH1-DT, SLC37A1, LINC01671, AP001628.1, WDR4, NDUFV3, AP001046.1, LINC01679, RRP1, AGPAT3, RNU6-859P,
PFKL, AP001062.3, AP001062.1, TSPEAR-AS1, PTTG1IP, ENSG00000289009, ITGB2, ITGB2-AS1, MIR6815, LOC101928796, AP001476.2, LSS, MCM3AP-AS1, MCM3AP, YBEY, PCNT, PRMT2, IL17RA, HDHD5, HDHD5-AS1, ADA2, LINC00528, AC016026.2, ENSG00000093100, ENSG00000235617,
TUBA8, DGCR2, AC004471.1, CLTCL1, ENSG00000287146, HIRA, MRPL40, UFD1, CDC45, GNB1L, RTL10, ENSG00000289960, TXNRD2, DGCR8, AC006547.2, TRMT2A, RANBP1, KLHL22, MED15, CRKL, P2RX6, ENSG00000284130, BCRP2, UBE2L3, YDJC,
SDF2L1, LOC107985532, MIR301B, ENSG00000284630, YPEL1, PPM1F, ENSG00000224086, IGLVI-70, ENSG00000228161, ENSG00000227710, IGLV6-57, ENSG00000253920, IGLV3-27, IGLV3-19, IGLV3-16, IGLV3-10, IGLV3-6, ENSG00000253234, IGLC2, IGLC3, BCR, BCRP8, VPREB3, MMP11, SMARCB1,
DERL3, MIF, GGT5, ADORA2A, BCRP3, ENSG00000284233, KIAA1671, CRYBB2P1, GRK3, GRK3-AS1, ASPHD2, HPS4, SRRD, Z99774.1, MIATNB, ENSG00000275942, ENSG00000276991, CCDC117, ZNRF3, ZNRF3-AS1, AP1B1, ENSG00000290778, NIPSNAP1, LOC105372988, CASTOR1,
GAL3ST1, PES1, TCN2, MORC2, TUG1, SMTN, SELENOM, RNF185, MIR3928, LIMK2, PIK3IP1, ENSG00000228839, PATZ1, ENSG00000213888, DRG1, EIF4ENIF1, AL096701.4, PISD, DEPDC5, ENSG00000285404, LARGE1, Z82244.1, HMOX1, MCM5, AL049747.1,
APOL2, MYH9-DT, TXN2, EIF3D, NCF4, CSF2RB, CSF2RBP1, MPST, TST, TMPRSS6, IL2RB, ENSG00000235237, GCAT, POLR2F, C22orf23, PLA2G6, DDX17, CBY1, FAM227A, JOSD1, LOC107985563, CBX7, TAB1, MIEF1, ADSL,
ENSG00000284431, ENSG00000272834, L3MBTL2, ENSG00000235513, TEF, PMM1, DESI1, XRCC6, RNU6-476P, ENSG00000184068, SREBF2, NAGA, Z99716.2, NDUFA6, NDUFA6-DT, AL021878.2, LINC01315, SERHL2, CYB5R3, TTLL1, EFCAB6, EFCAB6-DT, SAMM50, PARVB, LINC01656,
SIRAL2, LOC730668, ENSG00000235159, ENSG00000289044, MIR4763, MIRLET7B, GTSE1, GTSE1-DT, BRD1, MIR6821, AL022328.3, SELENOO, TRABD-AS1, ENSG00000273137, HDAC10, PLXNB2, CR559946.1, CR559946.2, DENND6B, PPP6R2, NCAPH2, LMF2, ENSG00000273272, ENSG00000289947, KLHDC7B-DT,
KLHDC7B, SYCE3, TRNT1, CRBN, SETMAR, EGOT, ENSG00000275981, EDEM1, AC026202.2, AC026202.3, OXTR, AC037193.1, SRGAP3, SRGAP3-AS4, THUMPD3, AC026191.1, MTMR14, TADA3, ARPC4, ARPC4-TTLL3, TTLL3, CIDEC, CRELD1, PRRT3-AS1, PRRT3

Transcription factor: PBX3 (PBX homeobox 3)
